Abnormality of superior crus of antihelix
Homo sapiens, Human Phenotype Ontology gene annotations

An abnormality of the superior crus of the antihelix is the upper cartilaginous ridge arising at the bifurcation of the antihelix that ends beneath the fold of the ascending helix, and separates the concha from the triangular fossa.

Identifier: HP:0011245
Synonyms: Abnormality of posterior crus of antihelix
Parent terms: is a Abnormal antihelix morphology
Child terms with annotated genes: Underdeveloped superior crus of antihelix (2); Prominent superior crus of antihelix (1)

Genes with this phenotype in their diseases (2):
- STEEP1 (STING1 ER exit protein 1): intellectual developmental disorder, X-linked 107 (OMIM:301013, 1/6)
- ZSCAN10 (zinc finger and SCAN domain containing 10): otofacial neurodevelopmental syndrome (OMIM:620910, 4/4)

Further genes annotated to more specific terms (2):
- FLNA (filamin A)
- PIGN (phosphatidylinositol glycan anchor biosynthesis class N)
